microspike
Bos taurus, Gene Ontology annotations

A dynamic, actin-rich projection extending from the surface of a migrating animal cell.

Identifier: GO:0044393
Parent terms: is a plasma membrane bounded cell projection
Aspect: cellular component
Evidence codes: IEA electronic annotation

Genes annotated directly (1):
- SDC3 (syndecan 3): located in, IEA
